Relations of Homo sapiens ARID1A in curated interaction databases, through Pathway Commons

ARID1A interacts with ACTB (BioGRID) [PMID 35271311, 35390516, 35831314]; ACTC1 (BioGRID) [PMID 24981860, 30890647]; ACTG1 (BioGRID) [PMID 35271311, 35831314]; ACTL6A (IntAct/BioGRID/HPRD) [PMID 12665591, 12837248, 22939629, 24981860, 34591612, 35271311 and 1 more]; ACTN1 (BioGRID) [PMID 35390516]; ACTN4 (BioGRID) [PMID 35390516]; ADNP (BioGRID) [PMID 17878164]; ALG13 (BioGRID) [PMID 29395067]; AMD1 (IntAct/BioGRID) [PMID 34591612]; AMOTL1 (HPRD) [PMID 16055720]; ANAPC10 (HPRD) [PMID 16055720]; ANKRD26 (BioGRID) [PMID 35271311]; APBB1 (HPRD) [PMID 16055720]; AR (IntAct/BioGRID) [PMID 28611094, 33640491, 34585037, 35785414]; ARID1B (BioGRID) [PMID 15170388, 22939629, 24981860, 26344197, 29374058, 35831314]; ARID2 (DIP/BioGRID) [PMID 22140357, 24981860]; ARID4B (BioGRID) [PMID 35831314]; ASCL1 (IntAct) [PMID 36931659]; ASF1A (BioGRID) [PMID 34079125]; ATF1 (BioGRID) [PMID 30962207]; BAZ1B (BioGRID/HPRD) [PMID 12837248, 35831314]; BCL6 (IntAct) [PMID 16147992]; BCL7A (IntAct/BioGRID) [PMID 24981860, 26344197, 28514442, 33961781, 35271311]; BCL7B (BioGRID) [PMID 24981860, 26344197]; BCL7C (IntAct/BioGRID) [PMID 18809673, 24981860, 26344197, 28514442, 33961781, 34591612].
ARID1A interacts with BICRA (BioGRID) [PMID 24981860]; BRCA1 (IntAct/BioGRID) [PMID 29656893]; BRD3 (BioGRID) [PMID 30554943]; BRD7 (BioGRID) [PMID 24981860, 35831314]; BRD9 (BioGRID) [PMID 24981860]; BTRC (BioGRID) [PMID 31210753]; CAD (HPRD) [PMID 16055720]; CARM1 (BioGRID) [PMID 14729568, 35831314]; CCNF (BioGRID) [PMID 36114006]; CCT2 (HPRD) [PMID 16055720]; CCT4 (HPRD) [PMID 16055720]; CCT7 (HPRD) [PMID 16055720]; CDC5L (IntAct/BioGRID) [PMID 20467437]; CFDP1 (HPRD) [PMID 16055720]; CHAF1A (BioGRID/HPRD) [PMID 12837248, 35831314]; CHD3 (BioGRID) [PMID 28977666]; CHD4 (BioGRID) [PMID 28977666, 35831314]; CHD7 (BioGRID) [PMID 21532573]; CHD8 (IntAct) [PMID 25894978]; CHTF18 (HPRD) [PMID 16055720]; CPSF1 (HPRD) [PMID 16055720]; CPSF6 (HPRD) [PMID 16055720]; CREBBP (BioGRID) [PMID 35831314]; CTCF (BioGRID) [PMID 30459231]; CUL1 (BioGRID) [PMID 26400522].
ARID1A interacts with CUL2 (BioGRID) [PMID 20086098]; CUL3 (IntAct/BioGRID) [PMID 21145461]; DCAF6 (BioGRID) [PMID 36688959]; DDIT3 (BioGRID) [PMID 30962207]; DDX3X (HPRD) [PMID 16055720]; DHX30 (HPRD) [PMID 16055720]; DIAPH1 (HPRD) [PMID 16055720]; DISC1 (IntAct) [PMID 31413325]; DPF1 (BioGRID) [PMID 24981860, 33961781, 35271311]; DPF2 (IntAct/BioGRID) [PMID 24981860, 26186194, 26344197, 28514442, 33961781, 34591612 and 2 more]; DPF3 (IntAct/BioGRID) [PMID 18765789, 24981860, 26186194, 26344197, 28514442, 33961781 and 2 more]; E2F4 (HPRD) [PMID 17255939]; E2F5 (HPRD) [PMID 17255939]; ECH1 (IntAct) [PMID 29426014]; ECI2 (IntAct) [PMID 29426014]; ECT2 (BioGRID) [PMID 22990118]; EED (BioGRID) [PMID 24457600]; ELAVL1 (BioGRID) [PMID 19322201]; ELF5 (IntAct/BioGRID) [PMID 35140242]; EP300 (BioGRID) [PMID 35831314]; EPRS1 (HPRD) [PMID 16055720]; ERG (IntAct/BioGRID) [PMID 35140242]; ESR1 (BioGRID) [PMID 17363140]; ETF1 (IntAct/BioGRID) [PMID 34591612]; ETS1 (IntAct/BioGRID) [PMID 35140242].
ARID1A interacts with ETV4 (IntAct/BioGRID) [PMID 35140242]; EWSR1 (BioGRID) [PMID 24999758, 30962207]; EYA2 (IntAct/BioGRID) [PMID 27880917]; EZH2 (BioGRID) [PMID 27634302, 28068325, 35210568, 36517590]; FEV (IntAct/BioGRID) [PMID 35140242]; FLI1 (BioGRID) [PMID 30962207]; FOS (IntAct/BioGRID) [PMID 35140242]; FOXC1 (BioGRID) [PMID 34551306]; FOXI1 (IntAct/BioGRID) [PMID 35140242]; FUS (BioGRID) [PMID 30962207]; GAS7 (HPRD) [PMID 16055720]; GATA1 (BioGRID) [PMID 11018012]; GATA2 (IntAct/BioGRID) [PMID 35140242]; GATA3 (IntAct/BioGRID) [PMID 35140242]; GATA4 (BioGRID) [PMID 35182466]; GATAD2B (BioGRID) [PMID 35831314]; GCM1 (IntAct/BioGRID) [PMID 35140242]; H2AC4 (BioGRID) [PMID 27248496]; H2AC8 (BioGRID) [PMID 27248496]; H2AX (BioGRID) [PMID 28242625]; H2BC21 (BioGRID) [PMID 35271311]; H4C1 (BioGRID) [PMID 27248496, 30804502]; H4C11 (BioGRID) [PMID 27248496, 30804502]; H4C12 (BioGRID) [PMID 27248496, 30804502]; H4C13 (BioGRID) [PMID 27248496, 30804502].
ARID1A interacts with H4C14 (BioGRID) [PMID 27248496, 30804502]; H4C15 (BioGRID) [PMID 27248496, 30804502]; H4C16 (BioGRID) [PMID 27248496, 30804502]; H4C2 (BioGRID) [PMID 27248496, 30804502]; H4C3 (BioGRID) [PMID 27248496, 30804502]; H4C4 (BioGRID) [PMID 27248496, 30804502]; H4C5 (BioGRID) [PMID 27248496, 30804502]; H4C6 (BioGRID) [PMID 27248496, 30804502]; H4C8 (BioGRID) [PMID 27248496, 30804502]; H4C9 (BioGRID) [PMID 27248496, 30804502]; HDAC1 (BioGRID/HPRD) [PMID 17255939, 35390516, 35831314]; HDAC2 (BioGRID/HPRD) [PMID 17255939, 35831314]; HIC1 (IntAct/BioGRID) [PMID 19486893]; HIF1AN (IntAct) [PMID 29426014]; HLTF (BioGRID) [PMID 35390516]; HNF1B (IntAct/BioGRID) [PMID 35140242]; HNF4A (IntAct/BioGRID) [PMID 35140242]; HNRNPC (BioGRID) [PMID 35831314]; HNRNPK (HPRD) [PMID 16055720]; HNRNPL (BioGRID/HPRD) [PMID 16055720, 28611215]; HNRNPU (HPRD) [PMID 16055720]; HSPA8 (BioGRID) [PMID 32687490]; IFITM3 (HPRD) [PMID 16055720]; IGHMBP2 (BioGRID) [PMID 35390516]; ING1 (BioGRID) [PMID 11784859, 35831314].
ARID1A interacts with IRF1 (IntAct/BioGRID) [PMID 35140242]; IRF4 (IntAct/BioGRID) [PMID 35140242]; ITCH (BioGRID/HPRD) [PMID 16055720]; JUN (IntAct) [PMID 25609649]; KLF1 (BioGRID) [PMID 11018012]; KLF3 (IntAct/BioGRID) [PMID 35140242]; KLF4 (IntAct/BioGRID) [PMID 35140242]; KLF5 (IntAct/BioGRID) [PMID 35140242]; LBX1 (HPRD) [PMID 12665591]; LEFTY2 (HPRD) [PMID 12665591]; LHX1 (IntAct/BioGRID) [PMID 35140242]; LHX2 (IntAct/BioGRID) [PMID 35140242]; LHX3 (IntAct/BioGRID) [PMID 35140242]; LHX4 (IntAct/BioGRID) [PMID 35140242]; LIN28A (IntAct) [PMID 34816099]; MACROH2A1 (BioGRID) [PMID 28242625]; MBD2 (BioGRID) [PMID 35831314]; MBD3 (BioGRID) [PMID 35831314]; MDC1 (IntAct/BioGRID) [PMID 29656893]; MLLT1 (BioGRID/HPRD) [PMID 12665591, 35831314]; MOV10 (BioGRID) [PMID 22658674]; MTA2 (BioGRID) [PMID 35831314]; MYC (BioGRID) [PMID 29467282, 35013218]; MYCN (BioGRID) [PMID 35013218]; MYOD1 (IntAct/BioGRID) [PMID 35140242].
ARID1A interacts with MYZAP (HPRD) [PMID 16055720]; NCOA1 (BioGRID) [PMID 17363140]; NEDD4 (BioGRID/HPRD) [PMID 16055720]; NFATC1 (BioGRID) [PMID 27637333]; NFATC2 (BioGRID) [PMID 27637333]; NFIA (IntAct/BioGRID) [PMID 35140242]; NFIB (IntAct/BioGRID) [PMID 35140242]; NFIC (IntAct/BioGRID) [PMID 35140242]; NFIX (IntAct/BioGRID) [PMID 35140242]; NPM1 (BioGRID) [PMID 17363140]; NR3C1 (BioGRID) [PMID 28611094, 31182584]; NUCKS1 (BioGRID) [PMID 35831314]; NUDT21 (HPRD) [PMID 16055720]; NUP35 (BioGRID) [PMID 32344865]; NUP43 (BioGRID) [PMID 26912792, 37689310]; NUP50 (BioGRID) [PMID 34079125]; NXF1 (BioGRID) [PMID 22658674]; PAX6 (IntAct/BioGRID) [PMID 35140242]; PAX7 (IntAct/BioGRID) [PMID 35140242]; PAX8 (IntAct/BioGRID) [PMID 35140242]; PAX9 (IntAct/BioGRID) [PMID 35140242]; PBRM1 (DIP/BioGRID) [PMID 19650111, 22140357, 24981860]; PDCD6 (BioGRID) [PMID 27716508]; PGR (BioGRID) [PMID 19609353]; PHF10 (BioGRID) [PMID 22939629, 24981860, 35831314].
ARID1A interacts with PLEKHA4 (BioGRID) [PMID 31091453]; PML (BioGRID) [PMID 17363140]; POLR2A (HPRD) [PMID 16055720]; POLR2B (HPRD) [PMID 16055720]; POLR2C (HPRD) [PMID 16055720]; POLR2E (HPRD) [PMID 16055720]; POLR2M (HPRD) [PMID 16055720]; POLR3A (HPRD) [PMID 16055720]; PRC1 (BioGRID) [PMID 31586073]; PRMT5 (BioGRID) [PMID 35831314]; PRPF40A (HPRD) [PMID 16055720]; PRPF8 (HPRD) [PMID 16055720]; RAF1 (IntAct) [PMID 37045861]; RAPGEF2 (HPRD) [PMID 16055720]; RAPGEF3 (HPRD) [PMID 16055720]; RARA (BioGRID) [PMID 17363140]; RARB (BioGRID) [PMID 17363140]; RARG (BioGRID) [PMID 17363140]; RBBP4 (BioGRID) [PMID 35831314]; RBBP5 (BioGRID) [PMID 37689310]; RBBP7 (BioGRID) [PMID 35831314]; RMC1 (IntAct/BioGRID) [PMID 33144569]; RMND5A (BioGRID) [PMID 29911972]; RNF43 (BioGRID) [PMID 34702444]; RPAP2 (HPRD) [PMID 16055720].
ARID1A interacts with RPAP3 (HPRD) [PMID 16055720]; RPS3A (HPRD) [PMID 16055720]; RUNX1 (BioGRID) [PMID 28533407]; SAP18 (BioGRID) [PMID 35831314]; SAP30 (BioGRID) [PMID 35831314]; SCYL1 (BioGRID) [PMID 35831314]; SF3A1 (HPRD) [PMID 16055720]; SF3A2 (HPRD) [PMID 16055720]; SF3B1 (HPRD) [PMID 16055720]; SF3B3 (HPRD) [PMID 16055720]; SF3B4 (HPRD) [PMID 16055720]; SHMT2 (BioGRID) [PMID 22658674]; SIN3A (BioGRID/HPRD) [PMID 17255939, 35831314]; SIRT6 (BioGRID) [PMID 34244565]; SIRT7 (BioGRID) [PMID 22586326]; SKP1 (BioGRID) [PMID 26400522]; SLC16A11 (IntAct) [PMID 28666119]; SMAD2 (BioGRID) [PMID 18003620]; SMAD3 (BioGRID) [PMID 18003620]; SMARCA2 (IntAct/BioGRID/HPRD) [PMID 8895581, 11318604, 12200431, 12837248, 14559996, 16940996 and 9 more]; SMARCA4 (IntAct/DIP/BioGRID/HPRD) [PMID 8895581, 9584200, 9845365, 11780067, 11988099, 12200431 and 23 more]; SMARCB1 (IntAct/DIP/BioGRID/HPRD) [PMID 8895581, 11734557, 12665591, 12837248, 19650111, 22140357 and 11 more]; SMARCC1 (IntAct/BioGRID/HPRD) [PMID 9584200, 12665591, 12837248, 15170388, 16055720, 16230384 and 11 more]; SMARCC2 (IntAct/BioGRID/HPRD) [PMID 11780067, 12665591, 12837248, 16055720, 19650111, 20305087 and 10 more]; SMARCD1 (IntAct/BioGRID/HPRD) [PMID 11780067, 12665591, 12837248, 20305087, 22939629, 24981860 and 7 more].
ARID1A interacts with SMARCD2 (IntAct/BioGRID/HPRD) [PMID 12665591, 22939629, 24981860, 26344197, 30021884, 34591612 and 3 more]; SMARCD3 (IntAct/BioGRID) [PMID 18765789, 22939629, 24981860, 26344197, 34591612, 35271311 and 1 more]; SMARCE1 (IntAct/BioGRID/HPRD) [PMID 11780067, 12837248, 16055720, 16940996, 18809673, 19650111 and 10 more]; SMG7 (BioGRID) [PMID 29395067]; SNIP1 (BioGRID) [PMID 35945219]; SNRNP40 (BioGRID) [PMID 37689310]; SNW1 (IntAct/BioGRID) [PMID 20467437]; SNX27 (BioGRID) [PMID 34315543]; SOX10 (IntAct/BioGRID) [PMID 35140242]; SOX15 (IntAct/BioGRID) [PMID 35140242]; SOX17 (IntAct/BioGRID) [PMID 35140242]; SOX2 (IntAct/BioGRID) [PMID 21532573, 23667531, 28794006, 34591642, 35140242]; SOX7 (IntAct) [PMID 35016035]; SOX9 (IntAct/BioGRID) [PMID 35140242]; SP7 (IntAct/BioGRID) [PMID 35140242]; SRSF7 (HPRD) [PMID 16055720]; SS18 (IntAct/BioGRID) [PMID 23540691, 24981860, 26186194, 26344197, 28514442, 29374058 and 3 more]; SS18L1 (BioGRID) [PMID 24981860, 35271311]; SS18L2 (IntAct/BioGRID) [PMID 33961781, 35016035]; SSRP1 (BioGRID) [PMID 35271311]; SSX2 (BioGRID) [PMID 24981860, 26186194, 26344197, 28514442, 29374058, 33961781 and 2 more]; SSX2B (BioGRID) [PMID 24981860, 26186194, 26344197, 28514442, 29374058, 33961781 and 2 more]; STK11IP (BioGRID) [PMID 24981860]; SUPT16H (BioGRID/HPRD) [PMID 12837248, 35831314]; SUPT5H (BioGRID) [PMID 29395067].
ARID1A interacts with TAF15 (BioGRID) [PMID 30962207]; TBR1 (IntAct/BioGRID) [PMID 35140242]; TBXT (IntAct/BioGRID) [PMID 35140242]; TEAD1 (IntAct/BioGRID) [PMID 35140242]; TERF2IP (BioGRID) [PMID 34079125]; TEX13B (BioGRID) [PMID 33961781]; TFAP4 (BioGRID) [PMID 19505873]; THRAP3 (HPRD) [PMID 16055720]; TIPARP (BioGRID) [PMID 35439318]; TLE3 (BioGRID) [PMID 37689310]; TLX1 (IntAct/BioGRID) [PMID 35140242]; TLX2 (IntAct/BioGRID) [PMID 35140242]; TLX3 (IntAct/BioGRID) [PMID 35140242]; TNRC6A (BioGRID) [PMID 28813667]; TOP1 (BioGRID) [PMID 35271311]; TOP2A (IntAct/DIP/BioGRID) [PMID 23698369]; TOP2B (BioGRID/HPRD) [PMID 12837248, 35831314]; TOP3B (BioGRID) [PMID 35748872]; TP53 (BioGRID) [PMID 21900401]; TP53BP1 (IntAct/BioGRID) [PMID 29656893]; TRIM25 (BioGRID) [PMID 29117863]; TRIM67 (BioGRID) [PMID 36215168]; TTC3 (IntAct) [PMID 35914814]; UNK (BioGRID) [PMID 25737280]; URI1 (HPRD) [PMID 16055720].
ARID1A interacts with VDR (HPRD) [PMID 12837248]; VIRMA (BioGRID) [PMID 29507755]; WBP2 (HPRD) [PMID 16055720]; WBP4 (HPRD) [PMID 16055720]; WWP2 (BioGRID) [PMID 31048545, 33961781]; YAP1 (IntAct/BioGRID) [PMID 24255178, 25796446, 27684187]; YBX1 (HPRD) [PMID 16055720]; ZBTB7A (BioGRID) [PMID 26446488].
ARID1A is in a complex with ACTB (IntAct/CORUM) [PMID 9843504, 9845365, 10884406, 11073988, 11078522, 11790558 and 7 more]; ACTG1 (CORUM) [PMID 11078522]; ACTL6A (IntAct/CORUM) [PMID 8895581, 9843504, 9845365, 10884406, 10943845, 11073988 and 15 more]; ACTL6B (IntAct/CORUM) [PMID 9843504, 9845365, 10884406, 11073988, 11078522, 11790558 and 5 more]; ARID1B (CORUM) [PMID 11078522]; ARID4B (CORUM) [PMID 11784859]; BAZ1B (CORUM) [PMID 12837248]; BCL7A (IntAct) [PMID 9843504, 9845365, 10884406, 11073988, 11790558, 12620226 and 4 more]; BCL7B (IntAct) [PMID 9843504, 9845365, 10884406, 11073988, 11790558, 12620226 and 4 more]; BCL7C (IntAct) [PMID 9843504, 9845365, 10884406, 11073988, 11790558, 12620226 and 4 more]; BRCA1 (CORUM) [PMID 10943845]; BRD7 (CORUM) [PMID 21447565]; CARM1 (CORUM) [PMID 14729568]; CHAF1A (CORUM) [PMID 12837248]; CHD4 (CORUM) [PMID 16217013]; CREBBP (CORUM) [PMID 8995708, 9584200]; DPF1 (IntAct) [PMID 9843504, 9845365, 10884406, 11073988, 11790558, 12620226 and 4 more]; DPF2 (IntAct/CORUM) [PMID 9843504, 9845365, 10884406, 11073988, 11790558, 12620226 and 5 more]; DPF3 (IntAct) [PMID 9843504, 9845365, 10884406, 11073988, 11790558, 12620226 and 4 more]; EP300 (CORUM) [PMID 8995708, 9584200]; GATAD2B (CORUM) [PMID 16217013]; HDAC1 (CORUM) [PMID 11238380, 11784859, 16217013]; HDAC2 (CORUM) [PMID 11238380, 11784859, 14559996, 16217013]; HNRNPC (CORUM) [PMID 16217013]; ING1 (CORUM) [PMID 11784859].
ARID1A is in a complex with MBD2 (CORUM) [PMID 16217013]; MBD3 (CORUM) [PMID 16217013]; MLLT1 (CORUM) [PMID 12665591]; MTA2 (CORUM) [PMID 16217013]; PHF10 (IntAct/CORUM) [PMID 9843504, 9845365, 10884406, 11073988, 11790558, 12620226 and 5 more]; PRMT5 (CORUM) [PMID 11238380, 14559996, 21447565]; RBBP4 (CORUM) [PMID 11238380, 11784859, 16217013]; RBBP7 (CORUM) [PMID 11784859]; SAP18 (CORUM) [PMID 11784859]; SAP30 (CORUM) [PMID 11784859]; SCYL1 (CORUM) [PMID 14729568]; SIN3A (CORUM) [PMID 11238380, 11784859, 14559996]; SMARCA2 (IntAct/CORUM) [PMID 8895581, 9843504, 9845365, 10884406, 10943845, 11073988 and 12 more]; SMARCA4 (IntAct/CORUM) [PMID 9584200, 9843504, 9845365, 10884406, 10943845, 11073988 and 16 more]; SMARCB1 (IntAct/CORUM) [PMID 8895581, 9584200, 9843504, 9845365, 10884406, 10943845 and 16 more]; SMARCC1 (IntAct/CORUM) [PMID 8895581, 9584200, 9843504, 9845365, 10884406, 10943845 and 17 more]; SMARCC2 (IntAct/CORUM) [PMID 8895581, 9584200, 9843504, 9845365, 10884406, 10943845 and 17 more]; SMARCD1 (IntAct/CORUM) [PMID 8895581, 9843504, 9845365, 10884406, 11073988, 11078522 and 14 more]; SMARCD2 (IntAct/CORUM) [PMID 9843504, 9845365, 10884406, 10943845, 11073988, 11238380 and 10 more]; SMARCD3 (IntAct/CORUM) [PMID 9843504, 9845365, 10884406, 11073988, 11238380, 11790558 and 5 more]; SMARCE1 (IntAct/CORUM) [PMID 8895581, 9843504, 9845365, 10884406, 10943845, 11073988 and 15 more]; SUPT16H (CORUM) [PMID 12837248]; TOP2B (CORUM) [PMID 12837248]; VDR (CORUM) [PMID 12837248].